Gene set: Serous CL0000313
Species: Homo sapiens
Database: Enrichr library Azimuth Cell Types 2021
Set type: marker genes of a cell type
Resource: https://azimuth.hubmapconsortium.org/

Genes (10):
LPO PHB1 ZG16B TCN1 LYZ PRB3 TESC PRR4 PRB4 PRH2
